HP_ABSENT_THUMBNAIL
Homo sapiens, MSigDB 2026.2.Hs, Human Phenotype Ontology

Absent thumbnail. Absence of thumb nail. [https://orcid.org/0000-0002-0736-9199]

Exact source: HP:0012554

Members (23):
ARX, ATP6V1B2, CACNA1E, CASK, CDKL5, DMXL2, GNAO1, GRIN1, GRM7, KCNA1, KCNH1, LGI1, NEUROD2, PIGP, PIGQ, PNKP, RHOBTB2, SCN1B, SCN2A, SIK1, SLC25A22, SLC32A1, TRIM8
